GO0006950 response to stress
Rattus norvegicus, miEAA, miRWalk GO mature

microRNAs (10):
- rno-let-7d-5p
- rno-miR-1-3p
- rno-miR-132-3p
- rno-miR-145-5p
- rno-miR-15b-5p
- rno-miR-16-5p
- rno-miR-221-3p
- rno-miR-222-3p
- rno-miR-24-3p
- rno-miR-499-5p
